Organism: Mus musculus
Source: miEAA, GO Annotations indirect mature

microRNAs (7):
mmu-miR-137-3p mmu-miR-17-5p mmu-miR-19b-3p mmu-miR-214-3p mmu-miR-26a-5p mmu-miR-301b-3p mmu-miR-92a-3p

microRNA set: response to tetrachloromethane (GO:1904772)
